Organism: Homo sapiens
Source: Human Phenotype Ontology gene annotations

Genes with this phenotype in their diseases (4):
- KEAP1 (kelch like ECH associated protein 1): Familial multinodular goiter (ORPHA:276399, frequent)
- DICER1 (dicer 1, ribonuclease III): Familial multinodular goiter (ORPHA:276399, frequent)
- PDE11A (phosphodiesterase 11A): Carney complex (ORPHA:1359, frequent)
- PRKAR1A (protein kinase cAMP-dependent type I regulatory subunit alpha): Carney complex (ORPHA:1359, frequent)

Further genes annotated to more specific terms (1):
- STK11 (serine/threonine kinase 11)

Phenotype: Sertoli cell neoplasm
The presence of a neoplasm of the testis with origin in a Sertoli cell.
Identifier: HP:0100619
Parent terms: is a Testicular neoplasm
Child terms with annotated genes: Precocious puberty with Sertoli cell tumor (1)
